NONMMUG015736
Mus musculus, miEAA, NPInter mature

microRNAs (2):
mmu-miR-183-5p, mmu-miR-542-3p
